Organism: Homo sapiens
Source: Gene Ontology annotations
Aspect: cellular component
Evidence codes: IBA biological aspect of ancestor; IDA direct assay; TAS traceable author statement

Genes annotated directly (4):
- STUB1 (STIP1 homology and U-box containing protein 1): part of, TAS PMID:16307917
- UBE2N: part of, IDA PMID:17349954
- UBE2V1: part of, IDA PMID:16129784; IBA
- UBE2V2: part of, IBA

Further genes annotated to more specific terms (5):
RNF20, RNF40, UBE2A, UBE2B, UBE2U

GO term: ubiquitin conjugating enzyme complex
Any complex that possesses ubiquitin conjugating enzyme activity.
Identifier: GO:0031371
Parent terms: is a intracellular protein-containing complex; is a transferase complex
Child terms with annotated genes: UBC13-MMS2 complex (3); HULC complex (5)
